# amacrine cell differentiation

Organism: Homo sapiens
Source: Gene Ontology annotations
Aspect: biological process
Evidence codes: IEA electronic annotation; ISS sequence or structural similarity

The process in which a relatively unspecialized cell acquires specialized features of an amacrine cell, an interneuron generated in the inner nuclear layer (INL) of the vertebrate retina. Amacrine cells integrate, modulate, and interpose a temporal domain in the visual message presented to the retinal ganglion cells, with which they synapse in the inner plexiform layer. Amacrine cells lack large axons.

Genes annotated directly (1):
- RORB (RAR related orphan receptor B): involved in, ISS

Genes annotated directly: involved in, ISS; IEA (4):
FOXN4, PTF1A, NEUROD4, NEUROD1

Identifier: GO:0035881
Synonyms: amacrine neuron differentiation
Parent terms: is a central nervous system neuron differentiation; part of neural retina development
